Organism: Homo sapiens
Source: MSigDB 2026.2.Hs, GO biological process

Members (28):
ZDHHC3, TMEM108, VPS26B, OLFM1, ARHGAP44, GABARAP, ITGB3, NETO2, ZDHHC2, EPB41L3, RDX, GPC6, TRAF6, DBN1, ADAM10, STX7, NETO1, RAP1A, TYROBP, MAP2K1, GPC4, CPLX1, HRAS, DAG1, GHSR,
OGT, GRIPAP1, IQSEC2

Gene list: GOBP_REGULATION_OF_RECEPTOR_LOCALIZATION_TO_SYNAPSE
regulation of receptor localization to synapse
Exact source: GO:1902683
